Set: POU5F1-18555785-MESC-mouse
Species: Mus musculus (genes given as human orthologs)
Database: Harmonizome dataset ChEA Transcription Factor Binding Site Profiles
Study: PMID:18555785
Set type: transcription factor binding site profile
Association: gene-transcription factor binding site profile associations from low-throughput or high-throughput transcription factor functional studies
Measurement: association by data aggregation

Genes (536):
AAAS, AARS1, ABCG1, ACAD11, ACOT8, ACTN2, ACTR2, ACTR3, ADAT2, ADGRV1, ADNP, AGO1, AJUBA, AKAP19, ALDH7A1, ALG5, ALKBH3, ALKBH5, AMMECR1L, AMT, ANAPC7, ANKRD26, ANXA11, AP1G1, APOA1,
APTX, ARHGAP12, ARHGDIA, ARID1A, ARIH1, ARL6IP6, ARMC6, ASF1A, ASPSCR1, ATAD2, ATF7IP, ATG101, ATP1A1, ATP5F1C, ATP5F1D, ATP5MC2, ATPAF2, ATXN2L, AURKA, B3GALT4, B4GALT3, BANF1, BANP, BAP1, BARD1,
BAZ1B, BCKDHA, BCS1L, BLCAP, BOLA2, BRCA1, BRME1, C20orf96, CACNG2, CALM1, CAMKMT, CAMTA1, CASZ1, CCDC171, CCDC88A, CCNC, CCNT2, CCT6A, CD109, CD164, CDC42BPB, CDCA5, CDIP1, CDK12, CDX1,
CELSR3, CENPU, CEP120, CEP78, CEP85, CETN3, CHCHD2, CHD9, CHMP7, CITED2, CLASP1, CLSTN2, CLTC, CNOT10, CNOT8, CNST, COG2, COMMD2, COMMD5, COPB1, COPE, COPS4, COPS7B, COQ3, CORO1B,
COX20, CPT1C, CR2, CREB3, CRLS1, CSTF2T, CTNNB1, CUL3, CWC27, CXXC4, CYFIP1, DCP1A, DDIT3, DDX54, DDX55, DHRS7, DHX38, DHX40, DIAPH1, DLL4, DNAI1, DNAJC11, DNAJC15, DNER, DNMT1,
DPY19L4, DPYSL2, DTD1, DTL, DYNC1I2, EBI3, EDRF1, EEF1B2, EHD3, EIF1AD, EIF2B1, EIF4A2, EIF5, ELL, ELOA, EPHB4, ERCC2, ESRRA, ETNK2, ETV1, EXOC2, EXOSC5, EXOSC8, FA2H, FAM149B1,
FAM219A, FAM229B, FASTKD4, FAU, FBXL19, FBXO15, FBXO22, FBXO36, FBXO8, FCHSD2, FERRY3, FGF4, FMC1, FMNL3, FOXH1, FOXO3, FRA10AC1, FUBP3, FXR2, FZD10, FZD8, G2E3, GABARAPL2, GABPA, GADD45G,
GATB, GCC1, GCLM, GCN1, GCNT2, GDE1, GET1, GGA3, GID4, GINS2, GPC2, GPX1, GSS, GSTCD, GTF3C6, H2AC12, H2BC12, HAGH, HARS1, HARS2, HDAC2, HDAC3, HDAC9, HHIP, HINFP,
HMCN1, HNRNPC, HNRNPU, HNRNPUL1, HORMAD2, HS3ST2, HSD17B11, HSF4, HSP90AA1, ICAM1, ID2, IDUA, IGHMBP2, INTS10, INTS12, INTS5, IPO13, IPO7, IRF9, ISG20L2, ITGB3BP, ITPR3, JAG2, JRK, JUNB,
KATNBL1, KBTBD4, KCNB1, KCNT2, KDM2B, KDM3A, KDM7A, KHSRP, KIF5A, KIN, KLHL5, KPNB1, KRAS, LDLR, LIMK1, LIPE, LIPH, LMBRD1, LMNB1, LOC101929327, LONP1, LRP6, LRRTM3, LSM10, LSM14A,
LY86, LZIC, MAN1B1, MANEAL, MAP2K5, MAP2K7, MAP3K11, MAPK1, MAPK9, MAPKBP1, MATCAP1, MATR3, MAU2, MBOAT7, MED23, MEGF9, METRNL, METTL5, MFSD11, MGME1, MKRN1, MKRN3, MLLT6, MLST8, MOAP1,
MOB4, MORC3, MPHOSPH6, MRM2, MRPL13, MRPL21, MRPL3, MRPL45, MRPL49, MRPL58, MRPS18B, MRPS21, MRPS27, MRPS31, MSH2, MSL1, MTBP, MTF2, MTSS1, MTX2, MXD4, MYCBP, MYCN, NANOG, NAPG,
NAXE, NBR1, NDUFA7, NDUFAF1, NDUFB3, NDUFS1, NEUROG1, NFAT5, NIBAN3, NID2, NKIRAS2, NOTCH1, NRARP, NSD1, NSL1, NUDT9, NUP133, NVL, OGA, OR2B11, OSER1, OTUD7B, PAICS, PAN2, PATL1,
PCNX3, PDCD2, PDE8A, PEX11B, PEX13, PEX3, PHAF1, PHAX, PHF7, PHF8, PIPOX, PKNOX1, PLA2G15, PLEKHG4, PLS1, POLD1, POLDIP3, POLM, POLR2A, POLR2D, POMP, POP7, PPHLN1, PPIL3, PPM1A,
PPM1H, PPP1CB, PPP1R10, PPP1R11, PPP1R7, PPP2CB, PRADC1, PRDX2, PREPL, PRKCQ, PRKRIP1, PROK2, PRPF40A, PRR15L, PRUNE1, PSMC2, PSMD9, PSMG1, PTOV1, PUM3, PURA, PXK, PYCR2, RAB5IF, RAB7A,
RAB8A, RAD23B, RAD50, RAD51AP1, RAD54L, RBM17, RBM4B, RBPJ, RCBTB1, RECQL5, RELL2, RFC1, RFX1, RIF1, RIOK2, RITA1, RNFT2, RPL3, RPL36, RPL5, RPL8, RPL9, RPLP0, RPLP2, RPRD2,
RPS16, RPS28, RPS6KA1, RPS6KB1, RPTOR, RRAS, SAP30BP, SARS1, SCAP, SCD, SEC22B, SEC23IP, SELENOK, SEMA4B, SFPQ, SFRP2, SHROOM3, SLC1A5, SLC25A1, SLC25A39, SLC30A6, SLC33A2, SLC35F2, SLC39A13, SLC39A14,
SLX1B, SMARCD1, SMCR8, SMG1, SMG7, SMG8, SNAPC5, SNRNP70, SNTB2, SNX5, SPAST, SPPL2B, SPRING1, SRP9, SRRM4, SRSF2, SSRP1, ST3GAL4, STAG3, STAT1, STK35, STK38, STMN2, STX16, SUGCT,
SUN1, SUPT16H, SURF6, SYNGR1, TAB1, TEFM, TEX2, TFB2M, TGFBR3, TIMM44, TIMM9, TLE4, TLN1, TMA16, TMBIM4, TMCO1, TMEM107, TMEM245, TMEM253, TMEM39A, TNPO3, TOP3A, TOP3B, TOR1B, TOX4,
TPGS2, TPM3, TPST2, TRA2B, TRAP1, TRIB1, TRIP12, TRUB1, TSC1, TSEN34, TSEN54, TSNAX, TSSK3, TSSK6, TUBD1, TUT1, TXNL4B, U2SURP, UBA5, UBAC2, UBC, UBE2T, UBXN6, UPP1, USF1,
UTP14C, UTP3, VAMP1, VAMP4, VTI1A, WASHC4, WDR36, WDR4, WDR45B, WIPI1, WIPI2, WRAP53, XRN1, YIF1A, YKT6, YLPM1, YPEL5, YWHAG, ZBTB40, ZBTB44, ZC3H8, ZFP41, ZFP42, ZFP64, ZFPL1,
ZFYVE1, ZKSCAN2, ZMIZ2, ZNF142, ZNF175, ZNF207, ZNF263, ZNF335, ZNF428, ZNF704, ZNF91
